# monoatomic ion transmembrane transporter activity

Organism: Gallus gallus
Source: Gene Ontology annotations
Aspect: molecular function
Further genes annotated only to more specific terms: 595
Evidence codes: IEA electronic annotation

Enables the transfer of an ion from one side of a membrane to the other.

Genes annotated directly: enables, IEA (10):
- GJA1 (gap junction protein alpha 1)
- SFXN1 (sideroflexin 1)
- SFXN2 (sideroflexin 2)
- SFXN3 (sideroflexin 3)
- SFXN4 (sideroflexin 4)
- SFXN5 (sideroflexin 5)
- SLC5A5 (solute carrier family 5 member 5)
- SLC5A6 (solute carrier family 5 member 6)
- TRPM5 (transient receptor potential cation channel, subfamily M, member 5)
- TRPM8 (transient receptor potential cation channel subfamily M member 8)

Identifier: GO:0015075
Synonyms: ion transporter activity
Parent terms: is a transmembrane transporter activity
Child terms with annotated genes: monoatomic ion channel activity (371); monoatomic cation transmembrane transporter activity (505); monoatomic anion transmembrane transporter activity (109); active monoatomic ion transmembrane transporter activity (67)
